Macrophage, Pancreas
Mus musculus, CellMarker 2.0

Cell Ontology: CL:0000235
Papers: Loss of Rnf43 Accelerates Kras-Mediated Neoplasia and Remodels the Tumor Immune Microenvironment in Pancreatic Adenocarcinoma. Gastroenterology 2022 (PMID 34973294)
Tissue: Pancreas
Condition: normal

Marker genes (3):
- Ccl3 (C-C motif chemokine ligand 3): experiment (PMID 34973294)
- Apoe (apolipoprotein E): experiment (PMID 34973294)
- Pf4 (platelet factor 4): experiment (PMID 34973294)
